Miosis disorder
Homo sapiens, Enrichr library DisGeNET

Set type: genes associated with a disease
Resource: https://www.disgenet.org

Genes (11):
- ADCYAP1 (adenylate cyclase activating polypeptide 1)
- AP3D1 (adaptor related protein complex 3 subunit delta 1)
- DDC (dopa decarboxylase)
- HHAT (hedgehog acyltransferase)
- ORAI1 (ORAI calcium release-activated calcium modulator 1)
- PEX7 (peroxisomal biogenesis factor 7)
- PHYH (phytanoyl-CoA 2-hydroxylase)
- POU2F1 (POU class 2 homeobox 1)
- SIX6 (SIX homeobox 6)
- SLC22A1 (solute carrier family 22 member 1)
- STIM1 (stromal interaction molecule 1)
